# abnormal liver size

Organism: Mus musculus
Source: Mouse Genome Informatics, Mammalian Phenotype annotations of single-gene genotypes
Further genes annotated only to more specific terms: 551

anomaly in the average size of the liver

Genes whose perturbation gives this phenotype (6):
- Cox5b (cytochrome c oxidase subunit 5B): Cox5b<tm2b(EUCOMM)Hmgu>/Cox5b<tm2b(EUCOMM)Hmgu>
- Egr1 (early growth response 1): Egr1<tm1Jmi>/Egr1<tm1Jmi> PMID:15940638
- Helz2 (helicase with zinc finger 2, transcriptional coactivator): Helz2<tm1Tesa>/Helz2<tm1Tesa> PMID:25004093
- Maf (MAF bZIP transcription factor): Maf<em1(IMPC)Mbp>/Maf<em1(IMPC)Mbp>
- St14 (suppression of tumorigenicity 14 (colon carcinoma)): St14<tm1.1(KOMP)Vlcg>/St14<tm1.1(KOMP)Vlcg>
- Sufu (SUFU negative regulator of hedgehog signaling): Sufu<tm1b(KOMP)Wtsi>/Sufu<tm1b(KOMP)Wtsi>

Identifier: MP:0004848
Synonyms: abnormal hepatic size
Parent terms: is a abnormal liver morphology
Child terms with annotated genes: enlarged liver (252); small liver (310); abnormal liver weight (236)
